Kinase: RPS6KB1 (ribosomal protein S6 kinase B1)
Species: Homo sapiens
Database: KEA3, ARCHS4.coexp library
Content: genes co-expressed with the kinase across public RNA-seq samples

Co-expressed genes (300):
ABCA12 ACKR3 ADAMTS19 ADGRG6 ADIPOR2 AKT1 ANKRD50 ANXA9 AP1G1 AP1M2 AP1S1 AP4E1 APH1A APPBP2 ARHGAP35 ARPP19 ATAD2 ATMIN ATP9A ATXN7 AVL9 BCAS2 BCAS3 BCL9L BLTP2
BMP7 BRI3BP BRIP1 CACNA1H CACNG4 CALCR CAND1 CANX CBX3 CCDC47 CCDC6 CCND1 CDC42BPG CDC50B CDH1 CELSR2 CENPB CERS2 CHD6 CLDN3 CLTC COX6C CPNE3 CPT1A CSDE1
CUX1 CYB561 DARS2 DBNDD1 DCAF4 DCLRE1B DCPH1 DDX42 DHX40 DHX9 DKK1 DLST DOK7 DPY19L4 DSCAM DUXAP9 DYNC2I2 DYNLL2 EEF1A2 EEIG1 EEIG2 EIF3B EIF3C EIF3E EIF4B
ELP2 EMP2 ENSA EPHB4 EPN3 EPPK1 ERBB3 ERMP1 ESR1 ESRP1 ESRP2 FAM120A FAM91A1 FANCI FIBCD1 FKBP4 FOXA1 FREM2 FTSJ3 FZD6 G6PD GAN GATA3 GFRA1 GID8
GJD3 GNA13 GNAS GNB2 GNPNAT1 GPD1L GREB1 GRHL2 GSE1 GSPT1 GTF2I HACD2 HDGF HEATR6 HECTD1 HELZ HID1 HIPK1 HNRNPAB HOXC13 HSPB1 IGSF3 IL20 INHBB INPP4B
INTS2 IPO4 IQANK1 IREB2 IRS1 ISOC1 JPT2 KCTD3 KLHL36 KRT18 KRT19 KRT19P1 KRT8 KRT80 LLGL2 LMBR1 LMX1B LRATD2 LRPPRC LRRC58 LXN MAL2 MAPK6 MAZ MBTPS1
MED13 MED13L MED23 MLPH MPP7 MREG MYO1B MYO5C MYOF N4BP3 NBN NBPF1 NBPF4 NCAPG2 NCOA3 NELFCD NET1 NHERF1 NHSL3 NMD3 NOL11 NOP9 NPEPL1 NRAS NSD1
NUCKS1 OSGIN2 PABPC1 PAK2 PANK3 PARD6B PAWR PCBP2 PDS5A PFDN4 PIEZO1 PIK3R3 PIP5K1A PKIB PLCG1 PLEKHF2 PPM1D PPP1R15B PPP1R3D PRELID3B PREX1 PRMT6 PRPF3 PSMD12 PSMD6
PTBP3 PTPA PTPRK RAB25 RACGAP1 RAD23B RAD51C RARG RBBP8NL RET RHPN1 RMND5B RNF223 RPL12 RPL30 RPRD2 RTN4RL1 SACK1B SACK1H SAPCD2 SCUBE2 SEC16A SEMA3C SEMA4C SETD7
SETDB1 SF3B3 SH3GLB2 SIKE1 SIX4 SKA2 SLC22A5 SLC25A24 SLC38A1 SLC39A6 SLC7A2 SLC9A2 SMARCD2 SMIM14 SP1 SPDEF SPOPL SPPL2A SPTSSB SRSF1 SSH3 STARD10 STC2 SULF2 SYTL2
SYTL5 TANC2 TASOR2 TATDN2P3 TBC1D9 TFAP2C TFF1 THEM6 THOC7 TLK2 TMEM150C TMEM64 TMOD3 TOP1 TPD52L1 TRIM33 TRIM37 TRPM7 TRPS1 TRRAP TSPAN15 TTC39A TTF2 TUBD1 UBE2Z
UBE3C UBFD1 UBR5 UGDH ULK1 USP32 VANGL1 VAPB VMP1 WWP1 XBP1 XPOT YWHAZ ZBTB42 ZC3H11A ZC3H12D ZDHHC20 ZMYND11 ZMYND8 ZNF101P2 ZNF217 ZNF512B ZNF664 ZNF687 ZNRF1
